Antibody-secreting cell, Nasal polyp
Homo sapiens, CellMarker 2.0

Cell Ontology: CL:0000946
Papers: Extrafollicular IgD+ B cells generate IgE antibody secreting cells in the nasal mucosa. Mucosal immunology 2021 (PMID 34050324)
Tissue: Nasal polyp
Condition: normal

Marker genes (3):
- CD19 (CD19 molecule): experiment (PMID 34050324)
- CD27 (CD27 molecule): experiment (PMID 34050324)
- CD38 (CD38 molecule): experiment (PMID 34050324)
